GO0071236 cellular response to antibiotic
Mus musculus, miEAA, miRWalk GO mature

microRNAs (3):
mmu-miR-223-3p, mmu-miR-503-5p, mmu-miR-7b-5p
